Transcription factor: SNAI3 (snail family transcriptional repressor 3)
Species: Homo sapiens
Database: ChEA3 tissue library, retina
Content: genes co-expressed with the factor in samples of this tissue

Co-expressed genes (300):
SIPA1L3, ITPR3, MYO1C, ZNFX1, KPNA6, FNDC3B, NF2, CBX6, TAPBP, DIAPH1, SP6, TFE3, PFN1, LIF, ECE1, COTL1, SLC16A13, KIRREL1, FLII, SHC1, ACO1, ANKRD11, ASAP1, UBASH3B, C1QL4,
CLTCL1, VDR, STK11, MVD, AHNAK, GALNS, MICAL3, ST6GALNAC6, EBI3, PDGFB, CAPZB, SNX9, SBNO2, LGALS2, RAB29, ZNF217, ESYT1, HELZ2, EPHA2, GATAD2A, AC108463.2, TICAM1, RP11-45M22.4, PIK3CD, PLAU,
SLC4A11, PRKAG2, RIGI, ZC3H4, PLEKHM2, STAT1, IGF2R, HCFC1, ADGRG6, FRMD8, PLP2, KIAA1671, RPL18AP7, ELK1, MOB3A, NFKB2, BICC1, SMURF1, REXO1, ULBP3, PIEZO1, RBMS2, ARMC7, TMEM54, TP53TG5,
AHNAK2, SEC16A, DLG5, ANO6, VANGL1, CMTM3, ZC3H18, ZC3H12A, GNL3L, EGFR, RANGAP1, TTPAL, JAK1, CSNK1G2, TRIP10, FKBP1A, SATB2, SDC4, MICAL2, PLEC, APOBEC3B, LAMP1, TRIM25, SH2D5, IER3,
DPP9, KRT18P62, HUWE1, ZC3HAV1, TYK2, PLBD2, TPCN1, AP3D1, CELSR1, RASSF3, OSMR, GPRC5D, PCBP2P1, UBE2J2, VARS1, TMED6, GPR39, AC255361.1, RRAS, ISM1, DUXAP8, CHST7, APOBEC3C, RPS6KA1, ITGB3,
ZNF335, SLC35F2, STX11, CTSA, CNN2, ITGA3, ARHGAP29, AGRN, STK4, LTBP4, ZDHHC7, MYEOV, VASP, MYH9, PLCB3, TXLNA, BAIAP2L1, ELL, DHCR24, EIF4G1, BATF3, BCL9L, RELB, PEDS1-UBE2V1, CRK,
PNPLA6, S100A6, MAP7D1, SLC22A13, AL109923.1, U51561.1, SH3BP1, ACTN1, SMAD3, SCAF1, DSG2, AL049758.2, SMURF2, CD37, GRB7, AL589743.1, RP3-408N23.4, CD82, ISY1-RAB43, ARF6, WASF2, KHSRP, WDR1, SLC25A43, CBS,
PPAN-P2RY11, MGLL, TGFA, FBLIM1, TRIM7, ARPC3P1, GUCD1, KRT18, NAP1L4P1, SLC48A1, FASN, PXN, RNF126, FBXW4P1, TGM2, HNF4G, SQOR, SLC39A14, RP5-1041C10.3, ABC13-47488600E17.1, RHBDF2, SIRPA, SLC25A1P5, LDLR, APOBEC3F,
RP1-315G1.1, UGT2B7, GNA12, TNFRSF10A, MPZL1, PADI3, B4GALT5, ARHGEF16, AK3P5, CLIP2, LASP1, SH2B3, MT2A, CMTM1, RTEL1, ELF4, FOXK1, MAST3, LAMB3, BCAR3, GP1BA, STARD4, DCAF6, EHD1, AKR1B1,
PLEK2, BLZF2P, ACTB, PCNX3, RP11-686D22.7, ADORA2B, SECTM1, EPG5, THSD4, LTB, SLC23A3, ADGRE5, IQGAP1, CHMP4C, CANT1, RGL3, PPP1R9B, S100A11, HIGD1AP16, RP13-39P12.2, RHOC, ARHGEF18, GSPT1, PCYT1A, RNPEP,
CAP1, PGAM1P7, CCDC134, CHP1, CGB7, RAB8A, HPCAL1, BRD4, ROR1, PARP14, DUXAP9, CH507-9B2.1, RP11-383F6.1, TNIP1, CTDP1, SLC1A5, PRPF31, STEAP3, ADM2, S100A10, PAX8, RPL4P6, MAP3K6, GCN1, GARS1,
C20orf144, PIP5KL1, RAB11FIP5, MLXIP, PLEKHM1, AC007919.19, ICAM1, SPATC1, SERINC3, RP11-33O4.2, RPEP4, FBXO46, RP11-87N3.6, IRF2BPL, KRT18P5, PPP6R1, UBE2CP3, TRIO, EIF5A, TMEM63A, RAPH1, TWF2, PTPN14, CALR, A4GALT
